Kinase: RPS6KB2 (ribosomal protein S6 kinase B2)
Species: Homo sapiens
Database: KEA3, PIPs library
Content: binding partners predicted by PIPs

Interacting proteins (10):
- SGK3 (serum/glucocorticoid regulated kinase family member 3)
- ANKRD12 (ankyrin repeat domain 12)
- PRKCI (protein kinase C iota)
- SEC31A (SEC31 homolog A, COPII component)
- SGK2 (serum/glucocorticoid regulated kinase 2)
- SGK1 (serum/glucocorticoid regulated kinase 1)
- NUP98 (nucleoporin 98 and 96 precursor)
- PRKCE (protein kinase C epsilon)
- STUB1 (STIP1 homology and U-box containing protein 1)
- ACTG1 (actin gamma 1)
